Organism: Xenopus tropicalis
Source: Gene Ontology annotations
Aspect: biological process
Evidence codes: IBA biological aspect of ancestor

Genes annotated directly: involved in, IBA (4):
pole pold1 lig4 pold3

GO term: nucleotide-excision repair, DNA gap filling
Repair of the gap in the DNA helix by DNA polymerase and DNA ligase after the portion of the strand containing the lesion has been removed by pyrimidine-dimer repair enzymes.
Identifier: GO:0006297
Parent terms: is a DNA metabolic process; part of nucleotide-excision repair
